toxin catabolic process
Mus musculus, Gene Ontology annotations

The chemical reactions and pathways resulting in the breakdown of toxin, a poisonous compound (typically a protein) that is produced by cells or organisms and that can cause disease when introduced into the body or tissues of an organism.

Identifier: GO:0009407
Synonyms: toxin breakdown; toxin catabolism; toxin degradation
Parent terms: is a catabolic process; is a toxin metabolic process; is a detoxification
Child terms with annotated genes: mycotoxin catabolic process (3)
Aspect: biological process
Evidence codes: ISO sequence orthology

Genes annotated directly (1):
- Prkce (protein kinase C, epsilon): acts upstream of, ISO

Further genes annotated to more specific terms (3):
- Akr7a5 (aldo-keto reductase family 7, member A5)
- Gsta3 (glutathione S-transferase, alpha 3)
- Nfe2l2 (nuclear factor, erythroid derived 2, like 2)
